# Immunodeficiency due to a late component of complement deficiency ORPHA:169150

Organism: Homo sapiens
Source: Enrichr library Orphanet Augmented 2021
Set type: genes associated with a disease
Resource: http://www.orphadata.org/

Genes (103):
- ABCG5 (ATP binding cassette subfamily G member 5)
- ABCG8 (ATP binding cassette subfamily G member 8)
- ACOT12 (acyl-CoA thioesterase 12)
- ADH1A (alcohol dehydrogenase 1A (class I), alpha polypeptide)
- AFM (afamin)
- AGXT (alanine--glyoxylate aminotransferase)
- AGXT2 (alanine--glyoxylate aminotransferase 2)
- AHSG (alpha 2-HS glycoprotein)
- AKR1C4 (aldo-keto reductase family 1 member C4)
- ALB (albumin)
- ALDOB (aldolase, fructose-bisphosphate B)
- AMBP (alpha-1-microglobulin/bikunin precursor)
- ANGPTL3 (angiopoietin like 3)
- ANGPTL8 (angiopoietin like 8)
- APCS (amyloid P component, serum)
- APOA1 (apolipoprotein A1)
- APOA2 (apolipoprotein A2)
- APOA5 (apolipoprotein A5)
- APOB (apolipoprotein B)
- APOC3 (apolipoprotein C3)
- APOH (apolipoprotein H)
- BHMT (betaine--homocysteine S-methyltransferase)
- C3P1 (complement 3 precursor pseudogene)
- C5 (complement C5)
- C6 (complement C6)
- C7 (complement C7)
- C8A (complement C8 alpha chain)
- C8B (complement C8 beta chain)
- C8G (complement C8 gamma chain)
- C9 (complement C9)
- CCND2P1 (cyclin D2 pseudogene 1)
- CFHR2 (complement factor H related 2)
- CFHR4 (complement factor H related 4)
- CFHR5 (complement factor H related 5)
- CPB2 (carboxypeptidase B2)
- CPN1 (carboxypeptidase N subunit 1)
- CRP (C-reactive protein)
- CYP3A4 (cytochrome P450 family 3 subfamily A member 4)
- CYP3A7 (cytochrome P450 family 3 subfamily A member 7)
- DPYS (dihydropyrimidinase)
- F11 (coagulation factor XI)
- F13B (coagulation factor XIII B chain)
- F2 (coagulation factor II, thrombin)
- F7 (coagulation factor VII)
- F9 (coagulation factor IX)
- FABP1 (fatty acid binding protein 1)
- FETUB (fetuin B)
- FGA (fibrinogen alpha chain)
- FGB (fibrinogen beta chain)
- FGG (fibrinogen gamma chain)
- FGL1 (fibrinogen like 1)
- GC (GC vitamin D binding protein)
- HABP2 (hyaluronan binding protein 2)
- HAO1 (hydroxyacid oxidase 1)
- HAO2 (hydroxyacid oxidase 2)
- HPR (haptoglobin-related protein)
- HPX (hemopexin)
- ITIH1 (inter-alpha-trypsin inhibitor heavy chain 1)
- ITIH2 (inter-alpha-trypsin inhibitor heavy chain 2)
- ITIH3 (inter-alpha-trypsin inhibitor heavy chain 3)
- KNG1 (kininogen 1)
- LBP (lipopolysaccharide binding protein)
- MBL2 (mannose binding lectin 2)
- MTND4P20 (MT-ND4 pseudogene 20)
- NR0B2 (nuclear receptor subfamily 0 group B member 2)
- NR1H4 (nuclear receptor subfamily 1 group H member 4)
- OIT3 (oncoprotein induced transcript 3)
- OR10J6P (olfactory receptor family 10 subfamily J member 6 pseudogene)
- OTC (ornithine transcarbamylase)
- PAH (phenylalanine hydroxylase)
- PLA2G12B (phospholipase A2 group XIIB)
- PLG (plasminogen)
- PON1 (paraoxonase 1)
- PRODH2 (proline dehydrogenase 2)
- RBP4 (retinol binding protein 4)
- RTP3 (receptor transporter protein 3)
- SAA4 (serum amyloid A4, constitutive)
- SERPINA11 (serpin family A member 11)
- SERPINA4 (serpin family A member 4)
- SERPINA6 (serpin family A member 6)
- SERPINA7 (serpin family A member 7)
- SERPINC1 (serpin family C member 1)
- SLC17A1 (solute carrier family 17 member 1)
- SLC17A2 (solute carrier family 17 member 2)
- SLC22A10 (solute carrier family 22 member 10 (gene/pseudogene))
- SLC22A7 (solute carrier family 22 member 7)
- SLC25A47 (solute carrier family 25 member 47)
- SLC28A1 (solute carrier family 28 member 1)
- SLC2A2 (solute carrier family 2 member 2)
- SLCO1B1 (solute carrier organic anion transporter family member 1B1)
- SMLR1 (small leucine rich protein 1)
- SMUG1P1 (single-strand-selective monofunctional uracil-DNA glycosylase 1 pseudogene 1)
- TAT (tyrosine aminotransferase)
- TM4SF4 (transmembrane 4 L six family member 4)
- TM4SF5 (transmembrane 4 L six family member 5)
- TTR (transthyretin)
- UGT1A4 (UDP glucuronosyltransferase family 1 member A4)
- UGT1A9 (UDP glucuronosyltransferase family 1 member A9)
- UGT2B10 (UDP glucuronosyltransferase family 2 member B10)
- UGT2B27P (UDP glucuronosyltransferase family 2 member B27, pseudogene)
- UGT2B4 (UDP glucuronosyltransferase family 2 member B4)
- UROC1 (urocanate hydratase 1)
- VTN (vitronectin)
